MP_INCREASED_CEREBRAL_INFARCT_SIZE
Mus musculus, MSigDB 2026.2.Mm, Mammalian Phenotype Ontology

increased size of necrotic area of the cerebrum resulting from a sudden insufficiency of arterial or venous blood supply

Exact source: MP:0006060

Members (27):
- Entpd1 (ectonucleoside triphosphate diphosphohydrolase 1)
- Plppr5 (phospholipid phosphatase related 5)
- Il10 (interleukin 10)
- Pspn (persephin)
- Malat1 (metastasis associated lung adenocarcinoma transcript 1 (non-coding RNA))
- Itprip (inositol 1,4,5-triphosphate receptor interacting protein)
- Cst3 (cystatin C)
- Rabep2 (rabaptin, RAB GTPase binding effector protein 2)
- Hspa12a (heat shock protein family A (Hsp70) member 12A)
- Gsn (gelsolin)
- Neil3 (nei like 3 (E. coli))
- Notch3 (notch 3)
- Gpx1 (glutathione peroxidase 1)
- Ndrg4 (N-myc downstream regulated gene 4)
- F2rl1 (F2R like trypsin receptor 1)
- Cnr1 (cannabinoid receptor 1)
- Akt1s1 (AKT1 substrate 1)
- Slc8a3 (solute carrier family 8 (sodium/calcium exchanger), member 3)
- Hspa1b (heat shock protein family A (Hsp70) member 1B)
- Cav1 (caveolin 1, caveolae protein)
- Faim2 (Fas apoptotic inhibitory molecule 2)
- Nfe2l2 (nuclear factor, erythroid derived 2, like 2)
- Stip1 (stress-induced phosphoprotein 1)
- Camk2a (calcium/calmodulin-dependent protein kinase II alpha)
- Ptger2 (prostaglandin E receptor 2 (subtype EP2))
- Cntf (ciliary neurotrophic factor)
- Cacna1a (calcium channel, voltage-dependent, P/Q type, alpha 1A subunit)
